# rno-miR-19b-1-5p

Organism: Rattus norvegicus
Source: miRDB v6.0
Method: targets predicted by MirTarget, scored from 50 to 100; a score above 80 is most likely real

Predicted targets, score 80 to 90 (49):
Agfg1, Ajap1, Aoc3, Armc8, Arpc5, C16h13orf46, Calcr, Ccdc127, Cdc25c, Cdcp1, Cdh2, Cert1, Cggbp1, Dhx33, Diaph3, Edn1, Gata4, Gbe1, Hdgfl3, Hnrnpr, Hspb8, Iqcf3, Jph3, Kcnd2, Lima1,
Nexmif, Pdcd6ip, Pex11a, Pik3ca, Ppm1b, Ptprj, Pum2, Rab5b, Scamp1, Slc22a5, Slc2a12, Slc44a1, Slc5a3, Slc7a7, Stard4, Tacr1, Thap11, Trappc8, Ube2r2, Ugt2b1, Unc5c, Xkr4, Yipf7, Zfp354a

Predicted targets, score 90 to 100 (21):
Elovl6, Gabpa, Slc6a8, Gria2, Tnrc6b, Zdhhc17, Ghr, Xkr6, Nox1, Grid2, Glul, Ndn, Caprin1, Fgf13, Cnot7, Ndrg4, Ednrb, Eif4g2, Ptpn4, Phf20l1, Wwp1

Transcript models since retired from RefSeq, score 80 or more (2):
- NM_001106635
- NM_147142
